myelination in peripheral nervous system
Homo sapiens, Harmonizome dataset GO Biological Process Annotations 2023

The process in which neuronal axons and dendrites become coated with a segmented lipid-rich sheath (myelin) to enable faster and more energetically efficient conduction of electrical impulses. The sheath is formed by the cell membranes of Schwann cells in the peripheral nervous system. Adjacent myelin segments are separated by a non-myelinated stretch of axon called a node of Ranvier. (Gene Ontology, GO_0022011)

Link: http://amigo.geneontology.org/amigo/term/GO_0022011
Set type: biological process
Association: gene-biological process associations from curated gene annotations
Measurement: association by literature curation

Genes (13):
ADGRG6, ARHGEF10, CNTNAP1, DICER1, LGI4, MYOC, NCMAP, NF1, PARD3, PRDX6, SIRT2, SKI, SOD1
